Cell type: Smooth muscle cell, Vagina
Species: Homo sapiens
Database: CellMarker 2.0
Cell Ontology: CL:0000192
Papers: Single-cell transcriptome profiling of the vaginal wall in women with severe anterior vaginal prolapse. Nature communications 2021 (PMID 33397933)
Tissue: Vagina
Condition: normal

Marker genes (3):
- MT1A (metallothionein 1A): experiment (PMID 33397933)
- PLN (phospholamban): experiment (PMID 33397933)
- TAGLN (transgelin): experiment (PMID 33397933)
